regulation of megakaryocyte differentiation
Mus musculus, Gene Ontology annotations

Any process that modulates the frequency, rate or extent of megakaryocyte differentiation.

Identifier: GO:0045652
Parent terms: is a regulation of myeloid cell differentiation
Regulates: regulates megakaryocyte differentiation
Child terms with annotated genes: negative regulation of megakaryocyte differentiation (5); positive regulation of megakaryocyte differentiation (11)
Aspect: biological process
Evidence codes: IEA electronic annotation; IMP mutant phenotype; ISO sequence orthology; ISS sequence or structural similarity

Genes annotated directly (7):
- Rbm15 (RNA binding motif protein 15): involved in, IEA; ISO
- Prmt1 (protein arginine N-methyltransferase 1): involved in, ISS; ISO
- Cnot4 (CCR4-NOT transcription complex, subunit 4): involved in, ISS; ISO
- L3mbtl1 (L3MBTL1 histone methyl-lysine binding protein): involved in, ISS; ISO
- Lox (lysyl oxidase): acts upstream of or within, IMP PMID:21665949
- Eif6 (eukaryotic translation initiation factor 6): involved in, IMP PMID:26391622
- Mef2c (myocyte enhancer factor 2C): involved in, IMP PMID:19211936

Further genes annotated to more specific terms (15):
Pf4, Gabpa, Tesc, Hmgb2, Faxdc2, Thpo, Pithd1, Myb, Scin, Rcor1, Mturn, Kdm1a, Rab7b, Gata2, Cib1
